Organism: Drosophila melanogaster
Source: Gene Ontology annotations
Aspect: biological process
Evidence codes: IMP mutant phenotype

Genes annotated directly (1):
- List (Lithium-inducible SLC6 transporter): involved in, IMP PMID:19619614

GO term: response to lithium ion
Any process that results in a change in state or activity of a cell or an organism (in terms of movement, secretion, enzyme production, gene expression, etc.) as a result of a lithium (Li+) ion stimulus.
Identifier: GO:0010226
Parent terms: is a response to metal ion
